adenine phosphoribosyltransferase deficiency
Drosophila melanogaster, Alliance of Genome Resources disease annotations

A purine-pyrimidine metaobolic disorder characterized by the formation 2,8-dihydroxyadenine stones and renal failure secondary to intratubular crystalline precipitation and has material basis in homozygous or compound heterozygous mutation in the gene encoding adenine phosphoribosyltransferase (APRT) on chromosome 16q24.

Identifier: DOID:0060350
Synonyms: 2,8-Dihydroxyadenine Urolithiasis; 2,8-Dihydroxyadeninuria; APRTD; APRT Deficiency; APRT-RELATED CONDITION; APRT-RELATED DISORDERS
Parent terms: is a autosomal recessive disease; is a urolithiasis; is a purine-pyrimidine metabolic disorder
Evidence codes: IEA electronic annotation

Associated genes (1):
- Aprt (Adenine phosphoribosyltransferase): implicated via orthology, IEA based on APRT (Hsa), Aprt (Mmu)
